# syndromic microphthalmia 3

Organism: Homo sapiens
Source: DISEASES (Jensen lab), knowledge channel; confidence from 1 to 5

A syndromic microphthalmia characterized by clinical anophthalmia or microphthalmia, with various extraocular symptoms that has material basis in heterozygous mutation in the SOX2 gene on chromosome 3q26.33.

Genes annotated directly (1):
- SOX2 (SRY-box transcription factor 2): confidence 5, MedlinePlus

Identifier: DOID:0111801
Synonyms: AEG syndrome; anophthalmia/microphthalmia-esophageal atresia syndrome; anophthalmia, cinical, with associated anomalies; anophthalmia clinical with associated anomalies; anophthalmia-esophageal-genital syndrome; anophthalmia microphthalmia esophageal atresia
Parent terms: is a autosomal dominant disease; is a syndromic microphthalmia; is a esophageal atresia; is a Nervous System Malformations
